Pathway: PID_CXCR4_PATHWAY
Species: Rattus norvegicus
Database: MSigDB C2, Enrichment Map gene sets
Note: members projected from human orthologs

Genes (95):
Stat2, Arr3, Csk, Ubqln1, Pik3cg, Itga6, Mtor, Vav1, Rap1b, Mapkap1, Pxn, Crk, Gnai3, Fgr, Stat5b, Itch, Vps4b, Hck, Prkcz, Mlst8, Jak2, Ptk2, Cd3d, Plcb3, Stat3,
Pik3r5, Gnao1, Ssh1, Cd247, Vps4a, Hgs, Itgb1, Rhob, Itga11, Cd3g, Cxcr4, Ptpn6, Itga9, Pik3cd, Limk1, Rictor, Ptpn11, Cd4, Itga5, Pik3cb, Bcar1, Blk, Mmp9, Bad, Itgav,
Grk6, Yes1, Src, Pak1, RT1-Da, Stat1, Itga2, Itga1, Pten, Pik3r2, Cfl1, Plcb2, Pdpk1, Rack1, Itga7, Pik3r1, Pik3r6, Lyn, Grk2, Gnb1, Plcb1, Fyn, Rgs1, Rhoa, Cxcl12,
Itga8, Gnaz, Ptk2b, Rac1, Pik3r3, Ralb, Rhoc, Dnm1, Gnai2, Itga4, Foxo1, Arrb2, Ptprc, Itga3, Gnai1, Stat5a, Lck, Cd3e, Akt1, Gna13
